GO term: glycosaminoglycan metabolic process
Species: Danio rerio
Database: Gene Ontology annotations
Description: The chemical reactions and pathways involving glycosaminoglycans, any of a group of linear polysaccharides composed of repeating disaccharide units.
Identifier: GO:0030203
Synonyms: glycosaminoglycan metabolism
Parent terms: is a aminoglycan metabolic process
Child terms with annotated genes: peptidoglycan metabolic process (2); glycosaminoglycan biosynthetic process (8); glycosaminoglycan catabolic process (10); hyaluronan metabolic process (14)
Aspect: biological process
Evidence codes: IEA electronic annotation; IMP mutant phenotype

Genes annotated directly (2):
- sumf1 (sulfatase modifying factor 1): acts upstream of or within, IMP PMID:35721514
- gnsb (glucosamine (N-acetyl)-6-sulfatase (Sanfilippo disease IIID), b): involved in, IEA

Further genes annotated to more specific terms (23):
- tgds (TDP-glucose 4,6-dehydratase)
- hyal2b (hyaluronidase 2b)
- itih3a.1 (inter-alpha-trypsin inhibitor heavy chain 3a, tandem duplicate 1)
- lygl2 (lysozyme g-like 2)
- hs3st1l1 (heparan sulfate (glucosamine) 3-O-sulfotransferase 1-like1)
- uxs1 (UDP-glucuronate decarboxylase 1)
- itih5 (inter-alpha-trypsin inhibitor heavy chain 5)
- pxylp1 (2-phosphoxylose phosphatase 1)
- has3 (hyaluronan synthase 3)
- itih2 (inter-alpha-trypsin inhibitor heavy chain 2)
- hyal3 (hyaluronidase 3)
- sgsh (N-sulfoglucosamine sulfohydrolase (sulfamidase))
- itih3a.2 (inter-alpha-trypsin inhibitor heavy chain 3a, tandem duplicate 2)
- itih6 (inter-alpha-trypsin inhibitor heavy chain family member 6)
- si:dkey-72l14.3 (si:dkey-72l14.3)
- gusb (glucuronidase, beta)
- cemip2 (cell migration inducing hyaluronidase 2)
- has1 (hyaluronan synthase 1)
- hyal2a (hyaluronidase 2a)
- hs3st1 (heparan sulfate-glucosamine 3-sulfotransferase 1)
- hyal4 (hyaluronidase 4)
- pglyrp6 (peptidoglycan recognition protein 6)
- b4galt7 (beta-1,4-galactosyltransferase 7)
